Disease: ovarian dysgenesis 4
Species: Xenopus tropicalis
Database: Alliance of Genome Resources disease annotations
Description: A 46 XX gonadal dysgenesis that has material basis in homozygous mutation in the MCM9 gene on chromosome 6q22.
Identifier: DOID:0080496
Synonyms: 46,XX OVARIAN DYSGENESIS-SHORT STATURE SYNDROME; ODG4
Parent terms: is a autosomal recessive disease; is a 46 XX gonadal dysgenesis
Evidence codes: IEA electronic annotation

Associated genes (1):
- mcm9 (minichromosome maintenance 9 homologous recombination repair factor): implicated via orthology, IEA based on MCM9 (Hsa)
